Organism: Homo sapiens
Source: Harmonizome dataset PFOCR Pathway Figure Associations 2024
Set type: pathway
Association: protein-pathway associations extracted from figures in published literature
Measurement: association by literature curation

Genes (12):
ATM, BCL10, BCL3, LTBR, MALT1, MYD88, RELB, TAB1, TAB2, TRADD, TRAF2, TRAF6

Gene list: PMC2480606__F1
An outline of major signaling pathways leading to NFKB activation (Pathway Figure Optical Character Recognition, )
Study: PMC2480606
Link: https://pfocr.wikipathways.org/figures/PMC2480606__F1.html
